Organism: Homo sapiens
Source: Harmonizome dataset Biocarta Pathways
Set type: pathway
Association: protein-pathway associations from curated pathways
Measurement: association by literature curation

Genes (26):
- MAPK14 (mitogen-activated protein kinase 14)
- CRKL (CRK like proto-oncogene, adaptor protein)
- MAP2K1 (mitogen-activated protein kinase kinase 1)
- PAK1 (p21 (RAC1) activated kinase 1)
- MAPK8 (mitogen-activated protein kinase 8)
- MAP2K4 (mitogen-activated protein kinase kinase 4)
- MAPK1 (mitogen-activated protein kinase 1)
- RAC1 (Rac family small GTPase 1)
- SOS1 (SOS Ras/Rac guanine nucleotide exchange factor 1)
- MAP2K2 (mitogen-activated protein kinase kinase 2)
- CAMK2B (calcium/calmodulin dependent protein kinase II beta)
- JUN (Jun proto-oncogene, AP-1 transcription factor subunit)
- HRAS (HRas proto-oncogene, GTPase)
- RAF1 (Raf-1 proto-oncogene, serine/threonine kinase)
- PRKCA (protein kinase C alpha)
- PLCG1 (phospholipase C gamma 1)
- PRKCB (protein kinase C beta)
- SRC (SRC proto-oncogene, non-receptor tyrosine kinase)
- MAPK3 (mitogen-activated protein kinase 3)
- GRB2 (growth factor receptor bound protein 2)
- BCAR1 (BCAR1 scaffold protein, Cas family member)
- MAP3K1 (mitogen-activated protein kinase kinase kinase 1)
- SHC1 (SHC adaptor protein 1)
- PTK2B (protein tyrosine kinase 2 beta)
- GNAQ (G protein subunit alpha q)
- MAP2K3 (mitogen-activated protein kinase kinase 3)

Gene set: links between pyk2 and map kinases
Link: http://cgap.nci.nih.gov/Pathways/BioCarta/h_pyk2Pathway
